Relations of Homo sapiens RAD9B in curated interaction databases, through Pathway Commons

RAD9B interacts with APEX1 (BioGRID) [PMID 28986522]; HUS1 (BioGRID/HPRD) [PMID 14611806]; HUS1B (BioGRID/HPRD) [PMID 14611806]; INTS11 (BioGRID) [PMID 33961781]; ITPA (BioGRID) [PMID 33961781]; PMS1 (BioGRID) [PMID 33961781]; PPP2R5D (BioGRID) [PMID 33961781]; RAD1 (BioGRID/HPRD) [PMID 14611806]; RAD17 (BioGRID/HPRD) [PMID 14611806]; RAD9A (HPRD) [PMID 14500360].
RAD9B is in a complex with HUS1 (CORUM) [PMID 14611806]; HUS1B (CORUM) [PMID 14611806]; RAD1 (CORUM) [PMID 14611806].